Arteriolosclerosis
Homo sapiens, Harmonizome dataset DISEASES Text-mining Gene-Disease Association Evidence Scores 2025

Set type: disease
Association: gene-disease associations from automated text-mining of biomedical literature
Measurement: association by text-mining

Genes (135):
- TARDBP (TAR DNA binding protein)
- APOE (apolipoprotein E)
- SNCA (synuclein alpha)
- ABCC9 (ATP binding cassette subfamily C member 9)
- MAPT (microtubule associated protein tau)
- REN (renin)
- APP (amyloid beta precursor protein)
- TMEM106B (transmembrane protein 106B)
- ALB (albumin)
- NOTCH3 (notch receptor 3)
- PHF1 (PHD finger protein 1)
- AGT (angiotensinogen)
- PRR36 (proline rich 36)
- ICA1L (islet cell autoantigen 1 like)
- ACE (angiotensin I converting enzyme)
- CD68 (CD68 molecule)
- CRP (C-reactive protein)
- PSEN1 (presenilin 1)
- COL4A1 (collagen type IV alpha 1 chain)
- EDN1 (endothelin 1)
- CA4 (carbonic anhydrase 4)
- IL6 (interleukin 6)
- CST3 (cystatin C)
- INS (insulin)
- AIF1 (allograft inflammatory factor 1)
- APOL1 (apolipoprotein L1)
- RD3 (RD3 regulator of GUCY2D)
- MBP (myelin basic protein)
- NOS3 (nitric oxide synthase 3)
- COL4A2 (collagen type IV alpha 2 chain)
- IL1B (interleukin 1 beta)
- TGFB1 (transforming growth factor beta 1)
- NEFL (neurofilament light chain)
- MAG (myelin associated glycoprotein)
- LRP1 (LDL receptor related protein 1)
- C3 (complement C3)
- ICAM1 (intercellular adhesion molecule 1)
- PSEN2 (presenilin 2)
- GFAP (glial fibrillary acidic protein)
- XDH (xanthine dehydrogenase)
- KRTAP2-2 (keratin associated protein 2-2)
- VWF (von Willebrand factor)
- CPLX1 (complexin 1)
- PDGFRB (platelet derived growth factor receptor beta)
- CCL2 (C-C motif chemokine ligand 2)
- MMP9 (matrix metallopeptidase 9)
- CLU (clusterin)
- VCAM1 (vascular cell adhesion molecule 1)
- THBD (thrombomodulin)
- ZCCHC14 (zinc finger CCHC-type containing 14)
- SLC22A12 (solute carrier family 22 member 12)
- BACE1 (beta-secretase 1)
- ITPK1 (inositol-tetrakisphosphate 1-kinase)
- TNF (tumor necrosis factor)
- SLC2A9 (solute carrier family 2 member 9)
- TREM2 (triggering receptor expressed on myeloid cells 2)
- C9orf72 (C9orf72-SMCR8 complex subunit)
- FAM117B (family with sequence similarity 117 member B)
- CPLX2 (complexin 2)
- SLC5A2 (solute carrier family 5 member 2)
- SLC25A44 (solute carrier family 25 member 44)
- PLA2R1 (phospholipase A2 receptor 1)
- JAZF1 (JAZF zinc finger 1)
- AGTR1 (angiotensin II receptor type 1)
- OCLN (occludin)
- FN1 (fibronectin 1)
- SERPINE1 (serpin family E member 1)
- HTRA1 (HtrA serine peptidase 1)
- PLP1 (proteolipid protein 1)
- PMF1-BGLAP (PMF1-BGLAP readthrough)
- PLAT (plasminogen activator, tissue type)
- HIF1A (hypoxia inducible factor 1 subunit alpha)
- HAVCR1 (hepatitis A virus cellular receptor 1)
- FUS (FUS DNA/RNA binding protein)
- ELN (elastin)
- PLA2G7 (phospholipase A2 group VII)
- NGB (neuroglobin)
- IL1A (interleukin 1 alpha)
- RTF2 (replication termination factor 2)
- SYP (synaptophysin)
- UNC5C (unc-5 netrin receptor C)
- SNAP25 (synaptosome associated protein 25)
- FGF23 (fibroblast growth factor 23)
- KCNMB2 (potassium calcium-activated channel subfamily M regulatory beta subunit 2)
- CLDN5 (claudin 5)
- MMP3 (matrix metallopeptidase 3)
- APOH (apolipoprotein H)
- PMF1 (polyamine modulated factor 1)
- OR51G2 (olfactory receptor family 51 subfamily G member 2)
- SNX32 (sorting nexin 32)
- MPO (myeloperoxidase)
- TRIM65 (tripartite motif containing 65)
- NPHS1 (NPHS1 adhesion molecule, nephrin)
- NBEAL1 (neurobeachin like 1)
- F3 (coagulation factor III, tissue factor)
- GRN (granulin precursor)
- WDR12 (WD repeat domain 12)
- NPHS2 (NPHS2 stomatin family member, podocin)
- MMP2 (matrix metallopeptidase 2)
- SELP (selectin P)
- AGER (advanced glycosylation end-product specific receptor)
- TJP1 (tight junction protein 1)
- ACE2 (angiotensin converting enzyme 2)
- IL18 (interleukin 18)
- PLG (plasminogen)
- PRTN3 (proteinase 3)
- DOC2A (double C2 domain alpha)
- TRIM47 (tripartite motif containing 47)
- SELE (selectin E)
- MRPL38 (mitochondrial ribosomal protein L38)
- KL (klotho)
- FICD (FIC domain protein adenylyltransferase)
- ACHE (acetylcholinesterase (Yt blood group))
- RBM43 (RNA binding motif protein 43)
- PTH (parathyroid hormone)
- TMEM253 (transmembrane protein 253)
- PRNP (prion protein (Kanno blood group))
- PXDNL (peroxidasin like)
- PXDN (peroxidasin)
- PICALM (phosphatidylinositol binding clathrin assembly protein)
- PECAM1 (platelet and endothelial cell adhesion molecule 1)
- ADNP (activity dependent neuroprotector homeobox)
- PTN (pleiotrophin)
- MTOR (mechanistic target of rapamycin kinase)
- SPP1 (secreted phosphoprotein 1)
- BDNF (brain derived neurotrophic factor)
- IDE (insulin degrading enzyme)
- LCN2 (lipocalin 2)
- MFGE8 (milk fat globule EGF and factor V/VIII domain containing)
- WBP2 (WW domain binding protein 2)
- PITX2 (paired like homeodomain 2)
- ADAMTS13 (ADAM metallopeptidase with thrombospondin type 1 motif 13)
- CARHSP1 (calcium regulated heat stable protein 1)
- CD34 (CD34 molecule)
- THSD7A (thrombospondin type 1 domain containing 7A)
